# negative regulation of translation

Organism: Nakaseomyces glabratus CBS 138
Source: Gene Ontology annotations
Aspect: biological process
Evidence codes: IEA electronic annotation

Any process that stops, prevents, or reduces the frequency, rate or extent of the chemical reactions and pathways resulting in the formation of proteins by the translation of mRNA or circRNA.

Genes annotated directly (1):
- CAGL0E00451g: acts upstream of or within, IEA

Further genes annotated to more specific terms (5):
CAGL0D01826g, CAGL0L02915g, CAGL0M08844g, GCN2, HOG1

Identifier: GO:0017148
Synonyms: down regulation of protein biosynthetic process; down-regulation of protein biosynthetic process; downregulation of protein biosynthetic process; negative regulation of protein anabolism; negative regulation of protein biosynthesis; negative regulation of protein biosynthetic process
Parent terms: is a regulation of translation; is a negative regulation of gene expression; is a negative regulation of protein metabolic process
Regulates: negatively regulates translation
Child terms with annotated genes: negative regulation of translation in response to stress (4); negative regulation of translational initiation (5)
